Organism: Mus musculus
Source: Enrichr library ChEA 2022
Set type: target genes near binding peaks of a transcription factor in ChIP experiments
Resource: https://maayanlab.cloud/chea3/

Genes (1552):
Prdx6, Socs3, Cep72, Sdccag8, Stard5, Tubb2a, Shmt2, Sdsl, Arid3a, Tigd3, Slc47a1, Cobll1, Psmf1, Plekha6, Tpt1, Rnf130, Gpld1, Olfml2b, Myl6b, Gtpbp4, Ngb, D2hgdh, Rom1, Tmem54, Atg16l1, Abhd6,
Lax1, Rsad1, Fam50b, Mcl1, Casr, Arid1b, Slc19a2, Bhlhe40, Arhgef12, Edem1, Lmln, Hivep2, Pdzrn3, Flt1, B4galnt1, Krt8, Tm9sf3, Fkbp4, Pxmp4, Rhob, Plch2, Zswim6, Bhmt, Dynlrb1, Gstm4,
Cgnl1, Actr6, Atox1, Ap1m1, Ap4m1, Slc35d2, Gorasp1, Vps37b, Pla2g6, Prkab1, Gbe1, Unk, Cd160, Tmprss4, Klf15, Chadl, Snap47, Mtmr12, Fcer1g, Mtor, Trim69, C2cd4d, Oxsr1, Pid1, Tnfaip8l3,
Dus1l, Plekha8, Apoc1, Slc25a39, Lrrn4, Tmem169, Dcaf11, Map3k5, Klhl21, Fxyd1, Acsl5, Sfxn1, Hook3, Tcf23, Il1rn, Ddah1, Ces1g, Cradd, Ubr5, Baiap2l1, Sfxn5, Dsc2, Edf1, Arsg, Gata4,
St3gal3, Nnt, Sox6, Sphk2, Cd302, Chchd10, Bin3, Bcl6, Ugt1a1, Acss3, Socs2, Tor1a, Spata17, Slc36a1, Dus3l, Pik3ap1, Siva1, Bfsp2, Mpzl1, Ormdl3, Nbr1, Lipg, Cyp2u1, Nfic, Sema4a,
Azgp1, Echdc1, Spata24, Tmem202, Klhdc7a, Nnmt, Mnt, Sec14l2, Ackr5, Ppat, Rfc4, Stat1, Dcun1d1, Akap7, Ccnyl1, Gas1, Sfmbt1, Taar1, Amhr2, Lipe, Slc10a2, Gcnt2, Hsd17b11, Aifm3, Cyb5r3,
Nr2c1, Bak1, Fam89a, Pkp2, Gstt1, Tlr5, Lama5, Hook1, Scarb1, Chst12, Rhof, Zbtb37, Usp8, Rabggtb, Slc12a7, Arhgef19, Nr3c1, Ap2m1, Agpat2, Arf6, Dpep1, Ntn3, Bhmt2, Nhej1, Cbln3,
Picalm, Elf2, Pm20d1, Cnot1, Cdkn1a, A1cf, Fxyd3, Prr12, Lactb2, Ppp1r15b, Hpn, Clu, Cxcr1, Kiss1, Pck1, Pkhd1, Pex5, Rassf3, Meig1, Grb7, Eif4a1, Ptp4a1, Wdr18, Gdi2, Gpam,
Ube2l6, Trpc4ap, Plcg1, Akap1, Hebp1, Slc16a13, Aspg, Ubc, Paqr9, Acadl, Lhx1, Zbtb43, Cbs, Auts2, Cidec, Suclg1, Nrbf2, F2, Ndufa7, Hpd, Elavl3, Dact2, Slc25a10, Lnpep, Etfb,
Tmem106b, Best1, Pdcl3, Cfh, Plk3, Fbxo21, Ndfip2, Ccdc141, Klhl33, Slc25a13, Gfod2, Ephx1, Tagln, Rdh5, Chrna2, Slc30a1, Narf, Gfer, Rhoc, Nr1d2, Msl2, Per2, Apob, Etfdh, Hmga1,
Chd1l, Lgals2, Orm2, Dpyd, Dnajc3, Sepsecs, Msh5, Edem3, Slc25a45, Tmtc2, Lhpp, Fads6, Fbp2, Ppp2ca, Osbpl9, Mmp19, Nat2, Rnf186, Terf1, Ly6d, Sft2d1, Kdsr, Slc27a5, Glrx, Ntf3,
Cmbl, Daam1, Frmd8, Smoc1, Nek4, Ddt, Papss2, Stk11, Alad, Cebpa, Pcmtd1, Bcar3, Mmp15, Dnajc5b, Hnf1a, Tatdn2, Bri3, Itga7, Tnfaip3, Pabpn1, Id2, Lrrc3, Clptm1, Ap2a2, Aspscr1,
Csnk1d, Tnrc18, Plin5, Slc2a2, Acaca, Cldn1, Casp8, Slc25a20, Sorbs3, Pdia5, Nherf1, Eif4ebp2, Gprin3, Sec24d, Kbtbd12, Traf7, Ptgds, Phyhd1, Serpina5, Pnpla8, Nudt18, Ddit3, Rdh16, Sel1l, Slc2a9,
Kcnj8, Flnb, Gmeb2, Abt1, Rhbdf2, Umps, Sec24c, Hirip3, Ei24, Npas2, Mitd1, Ldlr, Apoc2, Tmem88, Ckmt2, Treh, Wdr37, Cend1, Rab43, Opa3, Pdhb, Crat, Timm17a, Tmem37, Cnot8,
Cnpy3, Acsm1, Pecr, Tspan14, Eef1d, Mlycd, Irs2, Cep250, Gys2, Arhgef18, Asb16, Adcy2, Angptl3, Ldb3, Klb, Qsox1, Scgb1a1, Mesp2, Tcf3, C3, Nudt12, C1qbp, Senp5, Nup85, Ttc39c,
Erlin1, Gpd1l, Ube2g2, Fbp1, Tob1, Arid1a, Aptx, Etv3, Cdc42ep4, Atg12, Insig2, Pttg1ip, Eppk1, Gtf2ird1, Plg, Asgr2, Fah, Serinc5, Foxn2, Oaf, Mmadhc, Hal, Hspa5, Zfand3, Irf2bp1,
Iqgap2, Arsb, Usp39, Nipsnap1, Hyi, Nr1i3, Grin3b, Slc39a4, Gin1, Ttn, Slc35b4, Mrs2, Med28, Lyst, Mknk2, Ociad2, Cxxc5, Gpx1, Slc25a31, Sod1, Acot8, Eno1, Dock4, Clmn, Bcat2,
Sec24a, Mtmr9, Maff, Pnpla6, Mprip, Acsm5, Slc39a1, Chic2, Arrdc4, Iyd, Ltbr, Cda, Nsun2, Pemt, Rhod, Nr1d1, Sc5d, C2cd2, Dapk2, Hsp90ab1, Llgl1, Btd, Fbxo7, Fabp12, Cdk5,
Aox1, Aig1, Tmprss6, Dcaf5, Rnf149, Fem1a, Ttc7b, Slc22a1, Tmc3, Nit1, Slc25a19, Shpk, Dhrs3, Ung, Tmem171, S100a10, Mef2d, Rps12, Rnf44, Atp6v1g1, Mtmr10, Tomm40l, Lmtk3, Golga4, Fgg,
Lrrc59, Slc6a6, Rassf8, Abcc2, Adamts14, Dkk4, Gprc5c, Pcbd1, Hs6st1, Rtp4, Gldc, Ndrg2, Igfbp4, Zdhhc5, Prox2, Sdha, Sack1f, Oaz2, Tysnd1, Rfc1, Arhgap23, Entpd8, Ppp1r3b, Apoa1, St6galnac6,
Ucp3, Znhit2, Mme, Itih4, Bcr, Spata13, Ahdc1, Mapk14, Zmynd8, Prelp, Pipox, Arl4d, Efna1, Tbl1xr1, Sh3bp5, Dedd, Ttc32, Nfatc1, Dpm1, Usf2, Atg4d, Rtkn, Spatc1, Top2b, Nodal,
Stim1, Ghitm, Dpys, Polr2e, Slc6a9, Mgst1, Rnf217, Khk, Galnt10, Tmem25, Irf9, Plxnb2, Ctsb, Traf3ip2, Nipal1, Phyh, Fmo3, Pmf1, Ankrd33, Cops8, Kcnk5, Hnrnpa0, Slc25a32, Lgals8, Ireb2,
Cept1, Hadh, Lrfn3, Ciz1, Igsf11, Rps19, Cyp26a1, Rhag, Sumo3, Rnf139, Ppp1r13b, Oit3, Adcy10, Mreg, Sulf2, Agmat, Cfl1, Plekhg3, Otud7b, Rad1, Gstk1, Ppdpf, Iqsec1, Sec14l4, Grn,
Orm1, Slc13a4, Lipc, Adprhl1, Adhfe1, Gapdh, Dot1l, Rapgef1, Cldn3, Gbp5, Rnf169, Atf3, Rsad2, Crp, Chd7, Rbp4, Trib1, Gpr37l1, Usp2, Pgm2, Agpat3, Slc1a4, Lrg1, Dpep2, Map1lc3b,
Cblb, Tstd1, Tm4sf5, Cpsf4l, Csrp3, Dnase2b, Mia2, G3bp1, Aldh9a1, Irf2, Vnn1, Hip1r, Aldh3a2, Fam107b, Susd1, Iah1, Cdc50a, Itih3, Atp9a, Thrap3, Taf15, Ap1b1, Igfbp5, Lipm, Coq10b,
Usp49, Rasa3, Dyrk2, Ankrd10, Ctdsp1, Slc30a10, Hsd17b13, Jund, Esrra, Larp1, Map2k3, Fnbp1l, Fzd5, Bid, Luc7l3, Gigyf2, Kynu, Clptm1l, Ttc38, Dennd4a, Lnx2, Serpina6, Blvrb, Pla2g4d, Erbb3,
Foxa1, Ado, Hmgcl, Ccnl1, Decr1, Ticam1, Cdc27, Tnks2, Usp4, Tle1, Grb14, Arsa, Sdc4, Rassf6, Ric8b, Rsph1, Fnip2, Dpp4, Tomm6, S1pr5, Dad1, Epas1, Hlf, Strbp, Col12a1, Zbtb44,
Tspan10, Cdk3, Tmem205, Serpinf1, Csnk1g3, Ell, Tlcd1, Smg7, Nkx2-5, Tbc1d15, Cs, Prkag2, Ncor2, St6galnac4, Tmem14c, Poc1a, Ube2b, Rpl31, Adamtsl5, Pde4c, Eef1b2, Pgpep1, Sycn, Synpo, Atp2b2,
Txnip, Shmt1, Pcdh1, Tmem98, Eef1g, Vtn, St13, Gpt, Cobl, Hemk1, Lmbr1l, Psmg3, Enpp4, Tspan31, Ehhadh, Tlcd2, Rtn4rl1, Pex14, Chd3, Tlr3, Blzf1, Slc25a37, Phlpp1, Lrtm1, Lims2,
Ttpa, Mrpl55, Jun, Rbm15, Glul, Clk3, Ngef, Tert, Pdgfrb, Sirt3, Atp6v0d2, Rabggta, Anxa6, Acadm, Rnf10, Optn, Sdr9c7, Acsl1, Masp1, Asap3, Srebf1, Slc17a2, Krt4, Id1, Vps26a,
Snx18, Rnase10, Aip, Tbc1d10a, Sgpp1, F12, Adi1, Tec, Psmb3, Rhbdl1, Slc27a2, Churc1, Aldh1l1, Ubl3, Ypel2, Nhp2, Hsd11b1, Fn3k, Scyl2, Rxrb, Heca, Gas2l1, Plekhf1, Slc28a1, Nqo2,
Pcbp1, Dhx33, Tjp3, Tuba1c, Inhbe, Ublcp1, Aurkb, Dnase1l3, Got2, Usp33, Slc25a15, Foxo3, Gpd1, Rrp15, Spry4, Mal2, Scml4, Trim65, Cln8, Rab11b, Cd81, Myc, Soat2, Dap, Slc16a7,
Arl5a, Btf3l4, Dlc1, Rcl1, Lsg1, Nfib, Pbld1, Vegfc, Txndc17, Sppl3, Mtss1, Tmem86b, Stam, Dynll2, Inca1, Vwa1, Sp3, C1qtnf3, Cyth1, Tgif1, Nup155, Nfx1, Oplah, Phospho1, Arfgap2,
Dnajc22, Traf3ip3, Nt5dc3, Pdk4, Capn8, Bckdha, Nuak2, Prkar2a, Dcaf6, Ly75, Irf1, Tmed4, Tpst2, Reep4, Ass1, Hrk, Lgi4, Pxk, Tmprss2, Mbl2, Cldn14, Calm1, Mocs2, Mmp14, Armc7,
Fam20c, Cdk12, Tfb2m, Dpp9, Clpx, Zbtb7c, Hgsnat, Slc22a6, Slc15a5, Rwdd3, Spred2, Klf11, Fetub, Sall1, Tomt, Xrcc3, Ccdc148, Klhl25, Nme3, Scly, Pdilt, Me1, Cxcl12, Sbno2, Itih2,
Id3, Tmco4, Golga7b, Bok, Dhrs7b, Creld1, Zmym2, Lpin1, Smc3, Josd1, Sos1, Fas, Fasn, Nat8l, Ypel4, Rhobtb1, Cfb, Stub1, Pear1, Notch1, Man2a1, Ninj1, Stom, Snrk, Fbxo6, Pygl,
Mapk1ip1l, Ttc17, Arl15, Acbd5, Mafg, Sephs2, Rnf126, Adk, Itgb2, Ube4b, Gcgr, Ncoa2, Wdr89, Sigmar1, Tymp, Gmfb, Amdhd1, Sf1, Arhgap24, Pon1, Tmem185b, Hif1a, Igfbp1, Helb, Cenpm,
Marveld1, Proz, Zfp36, Ldha, Nfkbib, Slc25a22, Chkb, Abcb6, Rnf125, Pdk1, Kcnk4, Ndufs7, Sdc1, Tcf4, Zfp36l2, Agxt, Ftcd, Golt1a, Crcp, Tk1, Polr2h, Rbm47, Slc12a9, Fam20a, Lman1,
Il17rc, Abcc3, Wdr90, Aloxe3, Ak2, Rab18, Rasl11a, Myh9, Creg1, Pcca, Slc22a4, Egln3, Bdh1, Lasp1, Elovl2, Notch2, Sar1b, Hsf4, Cerk, Epha1, Dph3, Gnmt, Crip1, N4bp2l1, Fdxr,
Zdhhc12, Chpt1, Acat1, Ccdc85c, Acly, Arf4, Pmm1, Fosl2, Saa1, Hbs1l, Esrp2, Cyp17a1, Ppp1ca, A1bg, Ak3, Zfyve26, Foxa2, Aspa, Plbd1, Snx29, Lrrfip1, Sdr42e1, Kpna1, Etv6, Lsr,
Ankrd46, Lin7a, Cfhr1, Wdr91, Eif1, Samm50, Plxna2, Ctdp1, Tnfrsf19, Mad2l2, Hsd17b7, Gast, Elovl6, Acot12, Nkx2-6, Pa2g4, Chd9, Aqp3, Igf1, Sgsm2, Slc25a44, Hipk3, Prkag3, Coro2a, Wdr73,
Sirt7, Dusp1, Acot1, Dhx8, Bri3bp, Sft2d3, Rxrg, Immt, Cited2, Dcaf10, Plin1, Spo11, Wbp2, Tmem97, Afmid, Snx13, Asb17, Zc3h12d, Apof, Pcsk5, Mat1a, Tmem212, Mgat1, Mogat1, Dnajc14, F11r,
Palmd, Cbx8, Ubb, Rnf152, Errfi1, E2f8, Cpped1, Arid2, Tmem38b, Abcb4, Tsku, Tmem183a, Ube2s, Tmc1, Park7, Adipoq, Dusp23, Cant1, Timcc, Rbm25, Aqp8, Ikbke, Tmbim6, Spef1, Use1,
Cryzl1, Casp6, Fn1, Csad, Nmt1, Tex2, Cops7b, Vwce, Cpsf2, Litaf, Sema4g, Tm7sf3, Slc17a3, Myo18a, Hnrnph1, Pag1, Cited4, Gata6, Pdlim5, Mlxipl, Crebl2, Kmo, Pfn1, Reep6, Vta1,
Tmem19, Xbp1, Map3k1, Grm6, Ppara, Nploc4, Suox, Nrp1, Tmt1b, Srr, Fbxl19, Brd3, Fzd4, Slc13a2, Tbc1d7, Fmo5, Gdap2, Zfp36l1, Pigm, Mbd6, Dtx4, Unc119, Ranbp3, Tpm2, Oxsm,
Bet1, Kcnh6, Atg2a, Capn10, Csk, Furin, Sgk2, Repin1, Mpdu1, Ube2j2, Snx21, Cdk18, Wdr7, Gga1, Mustn1, Fads2, Pnrc1, Mycbp2, Samd8, Etnk2, Ctsh, Ube4a, Tuba4a, Trim25, F11,
Fstl3, Apoe, Ogdh, Lrrc8d, Pdxk, Bcl2l13, Psap, Casp7, Atg3, Polr2i, Nfe2l2, Hopx, Il15ra, Mlst8, Decr2, Cyp1a2, Txndc5, Flcn, Gcat, Hspe1, Suclg2, Hsd17b12, Map4k4, Hes1, P4hb,
Perp, Lrp1, Itih1, Srrm1, Sntb1, Gstm1, Pcyt2, Rasl11b, Habp2, Ppp2r5b, Sirt5, Gtpbp1, Ppip5k2, Psmb6, Rrbp1, Ggt6, Whamm, Gadd45a, Eif4enif1, Hes7, Nedd4l, Bche, Rundc3a, Gpatch8, Hdgf,
Nr1i2, Lck, Ablim3, Herc4, Eif3a, Adcy9, Lrig3, Arhgdia, Mtch2, Acot4, Stt3b, Ampd2, Acsf2, Gstt2, Patl1, Myoc, Lgals9, Rorc, Lag3, Slc25a17, Derl1, Clasp1, Pctp, Myh4, Nek7,
Slc25a30, Irf2bp2, Slc25a23, Ankrd9, Hectd2, Chd1, Sbk1, H6pd, Hpdl, Cadm1, Nab1, Nudt7, Lrp6, Azi2, Cd300lg, Il33, Bcl3, Bcl2l1, Foxn3, Ebpl, Sirt6, Nek8, Bik, Abat, Cmas,
Pigr, Ang, Stard10, Supt5, Serpinf2, Gjb2, Sdhd, Men1, Aifm2, Gpr108, Amigo3, Shb, Vps13d, Faah, Actr3, Tmem140, Fzd7, Msrb3, Nr5a2, Galm, Eid3, Cdkn2aip, Atf6, Ndufs2, Sash1,
Teddm1a, Bsg, Rai14, Hibch, Slc35b1, Pex19, Apoa2, Osbpl8, Ttc39b, Hic2, Nat8, Zyx, Fkbp11, Ugt3a2, Birc5, Hsd17b4, Prkaca, Ahctf1, Ppp1r3g, Abhd15, Eapp, Tle4, Lzts2, Cisd1, Camk2n1,
Birc2, Snrpa, Alb, Acbd4, Mlf2, Plin2, Rnft1, Adnp, Angptl4, Hdac11, Vps28, Hmox1, Bphl, Tnrc6c, Pdia4, Nek2, Cyp27a1, G0s2, Cth, Abcb11, Dhcr24, Rcan1, Slc29a1, Acox1, Arhgap11a,
Exoc6, Hspa1l, Irf6, Pex6, Crls1, Pla2g12a, Slc11a1, Cxcl2, Gabpb2, Adora1, Lifr, Pafah2, Ghr, Hinfp, Cdc14b, Fst, Spns3, Nudt19, Fga, Zbp1, Fmo4, Smad3, Acox2, Mospd3, Agt,
Slc22a5, Ccdc50, Nipsnap3b, Osgin1, Hgs, Nab2, Mthfsd, Vcpip1, Itgb5, Slc25a46, Klf3, Upb1, Tank, Lgr5, Amotl2, Cln5, Plec, Gfap, Smagp, Fgfr3, Slain2, Ndfip1, Pex13, Fgb, Tnfrsf14,
Myo18b, Shroom1, Mcfd2, Rnf39, Cpt1a, Leap2, Adap2, Bmf, Pank1, Rgl3, Dnajc16, Lyl1, Sord, Slc35a4, Rreb1, Fbxo47, Tnfaip2, Hadha, Aplp2, Rab12, Inf2, Ceacam16, Sft2d2, Pus10, Jup,
Tprkb, Cks2, Mab21l2, Col18a1, Zc3h4, Tlk2, Kdm6b, Ccs, Sec63, Csf1r, Eif5, Ppm1k, Cisd2, Foxo1, Pim3, Tat, Shc1, Ece1, Tm4sf4, Usp3, Eef2, Hmgcs2, Espnl, Trim14, Rnf19b,
Fbxo36, Mtnr1a, Tmem53, Chdh, Nlrp6, Dazap1, Hcfc1r1, Ankmy1, Hjurp, Lect2, Ankrd33b, Bahcc1, Fabp1, Coq10a, Zfyve21, Dapk1, Tst, Nme1, Mpped1, F5, Stk16, Itm2b, Eefsec, Rcor1, Fxr2,
Steap3, Tnpo3, Mxd1, Rnf13, Zmiz1, Ambp, Dio1, Alas1, Hes6, Pzp2, Echdc3, Tram2, Smarcd2, Pnpo, Zfand2b, Ppl, Zc3h10, Baiap2, Zbtb24, Dbi, Tpcn1, Ccdc30, Ido2, Itga5, Gabarap,
Ier2, Atg5, Nuf2, Gns, Serinc2, Cp, Rara, Ckb, Rps6ka1, Fbxo31, Sfi1, Serpina11, Sumo1, Fgr, Ptp4a2, Nfe2, Col14a1, Dnajb12, Mmp11, Csde1, Rasgrp2, Elane, Adck5, Hdhd3, Hacl2,
Pim1, Uqcrq, Rilp, Smyd4, Gfod1, Cxcl11, Pdk2, Cdc42ep1, Tmem107, Grhpr, Farsb, Dnajb9, Mtmr4, Pcsk4, Fgl1, Usp40, Rtp3, Abcd4, Atl2, Nags, Ubp1, Mybbp1a, Tecpr2, Serpinc1, Acmsd,
Etfa, Hspa9, Crip2, Fam13b, Rpl13a, Slco1c1, Dohh, Sec16b, Nfil3, Thumpd3, Cnnm3, Fmo2, Rock2, Cxadr, Adh5, Pcdh12, Arg1, Dlat, Krt18, Sik1, Krt23, Rassf7, Serpina12

Gene list: PPARA 22158963 ChIP-Seq LIVER Mouse
Study: PMID:22158963
